myo-inositol transport
Macaca mulatta, Gene Ontology annotations

The directed movement of myo-inositol into, out of or within a cell, or between cells, by means of some agent such as a transporter or pore. Myo-inositol is 1,2,3,4,5/4,6-cyclohexanehexol, a growth factor for animals and microorganisms.

Identifier: GO:0015798
Synonyms: vitamin Bh transport
Parent terms: is a organic hydroxy compound transport
Aspect: biological process
Evidence codes: IBA biological aspect of ancestor; IEA electronic annotation

Genes annotated directly (3):
- SLC2A13 (solute carrier family 2 member 13): involved in, IBA; IEA
- SLC5A11 (solute carrier family 5 member 11): involved in, IEA
- SLC5A3 (solute carrier family 5 member 3): involved in, IEA
